GO term: deuterosome
Species: Gallus gallus
Database: Gene Ontology annotations
Description: A spherical, electron dense, cytoplasmic structure that is involved in de novo assembly of centrioles.
Identifier: GO:0098536
Parent terms: is a intracellular membraneless organelle
Aspect: cellular component
Evidence codes: IBA biological aspect of ancestor; IEA electronic annotation; ISS sequence or structural similarity

Genes annotated directly (5):
- SASS6 (SAS-6 centriolar assembly protein): located in, IEA; ISS
- PLK4 (polo like kinase 4): located in, IEA
- CDC20B (cell division cycle 20B): located in, IEA
- DEUP1 (deuterosome assembly protein 1): is active in, IBA | located in, IEA
- CEP152 (centrosomal protein 152): located in, IEA
